Organism: Saccharomyces cerevisiae S288C
Source: Alliance of Genome Resources disease annotations
Evidence codes: IEA electronic annotation; ISS sequence or structural similarity

Associated genes (2):
- NEL1 (GTPase-activating protein NEL1): implicated via orthology, IEA based on SEC23A (Hsa)
- SEC23 (GTPase-activating protein SEC23): implicated via orthology, IEA based on SEC23A (Hsa) | implicated, ISS based on SEC23A (Hsa) PMID:30065114; ISS based on SEC23A (Hsa) PMID:34580982

Disease: craniolenticulosutural dysplasia
A syndrome in neonates that is characterized by facial dysmorphism, late-closing fontanels, cataract, and skeletal defects. It has material basis in the mutation of the SEC23A gene on the 14th chromosome, with the underproduction in the collagen secreting pathway and distension of endoplasmic reticulum leading to bone defects.
Identifier: DOID:0070307
Synonyms: Boyadjiev-Jabs syndrome; CLSD; cranio-lenticulo-sutural dysplasia, CLSD
Parent terms: is a autosomal recessive disease; is a bone development disease; is a syndrome; is a Craniofacial Abnormalities
